Organism: Homo sapiens
Source: Harmonizome dataset DisGeNET Gene-Disease Associations
Set type: disease
Association: gene-disease associations curated from genetic association studies
Measurement: genetic association by data aggregation from genome-wide association and other genetic association studies

Genes (1292):
LGR6, GGT1, GRAP2, BCL3, HDAC1, PPP1R12C, LUC7L3, STAT5B, ERCC2, PTHLH, ARSA, PLAAT3, NBN, NLRP3, STAT3, ALDH1A1, SCO2, INPP4B, HOXA2, PLA2G7, OXER1, TLN1, ZFP82, SOX1, BAX,
FMNL3, TCF4, KRAS, SLC25A21, MICA, RPL41, IGFBP6, RAN, ULK1, NID2, CYBB, CYB5R2, PDCD1, IAPP, AGFG1, PIM1, ERBB3, MTHFR, E2F1, TOP2A, APP, TUG1, PCNA, BLM, ADAMTSL4,
RTN4R, MLH1, STYK1, ARF6, CASP1, CLOCK, CDKN1A, ETV6, OPRD1, PRDX2, BRCA1, TIAM1, SYK, LPAR5, TRIM21, COX5A, LOC102723407, RGS17, IL2, CXCL5, TNFSF9, TSPAN8, CDC42, KLRK1, MED15,
PIN1, POU5F1, EFNA2, LGALS9, OPN1LW, BIRC2, TP53, LSP1, BMP2, GORASP1, EEF2K, GSTM2, NNMT, DACT1, BRCC3, RIGI, SUV39H2, APOBEC3A_B, MYCL, SYT1, PHF20, TES, F2RL1, EIF3A, SSX2B,
SOCS6, KLRC2, GPC4, PRKCA, IL4, CIITA, HDAC2, CDKN2A, RELA, SP1, TF, TRIM29, KLF4, CXCL16, PSMD8, EBF1, DEPDC1, CRK, THY1, MAML2, FOXP3, HP, LPAR1, RAB11FIP2, MIF,
THBD, ADAM17, JUN, FGD4, GPX2, GJA1, RTRAF, MSMB, PRDM2, HSPB1, THADA, KANK1, DDR2, SMAD2, CENPH, CDC37L1, MT2A, RBP7, RPA3, DDR1, HTR1B, HBB, ANLN, TICRR, FCER2,
DROSHA, CIRBP, MYH9, JRK, CD44, ASCC1, ZMYND10, SSX2, ALB, NCOA1, RBMS3, NFE2L2, TMPRSS13, COLQ, HES1, VWA5A, ITGA2, MRGPRX1, PLAAT4, ELAVL1, STIL, ARID5B, MSH3, JUND, PMS2,
IKZF1, TRIM28, ANXA6, SPINT2, VPS33B, KIF20A, DECR1, MAD1L1, HSPA1B, PTEN, MRAS, PTAFR, TCF3, HNF1B, BBC3, EIF2B5, KDM3A, TERT, UBAP1, KIF1A, GSTT1, HRAS, IL6, HNRNPA2B1, FLOT1,
IL2RA, EEFSEC, BCL2L1, FJX1, CD63, POLG, MYDGF, XRCC1, RPE65, PTPN6, LOC102724971, MAP2K7, VCAM1, SELENBP1, FOSL2, HLA-DQA1, TSG101, RGCC, GRIN2A, IFI27, S100P, VCP, TRIM24, CHUK, FSCN1,
LZTS2, CD80, B2M, SIAH1, ALDH2, KRT14, CCNE1, DRD1, SREBF1, SNAI2, CLC, ACKR3, PRKCB, RASSF4, FOXC2, IFNA1, SAPCD2, CAST, ELOF1, CD1C, RAD50, CXCR2, CCL18, MKNK1, ISG20,
OR10A4, PDK1, CDKN2D, SHISA3, NPC2, TRPC1, YARS1, RTN4, RPL37A, DRD2, IFNA13, MRGPRX3, FOLR1, RNF146, AHSA1, TMEM8B, ELAVL2, PHGDH, SFN, GOLIM4, GSTM1, PTOV1, FGF11, CD40, PPP1R13B,
TGFBR1, STPG4, MS4A1, PTPN12, MRGPRX4, ICOS, DUSP6, WLS, ABL1, FOXP1, SOX11, WRAP53, NQO1, BTG1, MTA1, HLA-DPB1, EZH2, DAP, ILF3, PTP4A2, BCL10, FGF2, NLRP2, NOTCH1, WNT5A,
RPS6KA5, MECOM, BCL2, ATR, BAK1, TXN, FGFR1, SOX7, ATP5F1B, CDK4, VEGFA, MRE11, HLA-DRB4, ABO, SRI, CFAP46, AURKB, RUNX3, PLB1, BRD7, SMPD1, SYBU, SLC39A4, SYNE1, HSPA5,
CALCA, EIF2S1, NEDD9, PADI6, CDH1, CCL4, NME1, CLCN3, CLPTM1L, CD70, CHRNA3, CASP12, IL1B, OGG1, FHIT, FKRP, TCF7L2, RNASE3, SOX2, SELP, CA2, XRCC6, PCBP4, GPRC6A, LRRC4,
MXI1, BTRC, GFPT1, GADD45G, FOXM1, ANTXR2, EGFL6, RAB18, BIRC3, SMG1, RBFOX2, APOA1, MCL1, POU3F3, PTPN11, CELF2, CCN2, TNFRSF10A, TRAF6, GABBR1, POU2AF3, BTF3, PRKAA2, TBX2, BCL2L12,
CDH6, MT-CO2, NDRG1, ILF2, IGFBP3, SLC5A5, SIVA1, STK11, RBM3, IFNG, ZNF423, FARP2, IFNB1, TRIP10, DCAF1, OPCML, TIMM8A, ERBB2, FGFR2, IL17D, PLAAT1, PSMB9, HIF1A, FOXQ1, FLT1,
TIMP2, CYFIP1, LAMP1, MAP3K5, CREBBP, FAIM, ATM, F2R, SMAD3, XAF1, SLC2A1, TWIST1, FGR, AGER, LGALS1, PPIA, CXCR4, ZNRD2, NPM1, NBDY, NKIRAS2, KRT6A, PPP1R10, TM2D2, LHX2,
SPP1, ANGPT1, RNF19A, RBM45, PEBP1, LTF, NUAK1, SLIT2, RTEL1, ELF1, QSOX1, TELO2, MAPK1, HLA-DRB1, OSM, ITGA6, TLR3, MAPK8, MMP13, CCL25, MAFB, PRDX3, BRD3, ITGAV, AIMP2,
MMP1, MAPK3, PRKAB1, TKT, POSTN, CUL3, ELANE, SMAD7, UCHL1, CFTR, IL33, GGTLC3, COX8A, MST1, SGSM1, IL3RA, CDC6, ALCAM, FGFR3, S100A6, CHRNA5, IQGAP1, NEDD4, IL1RN, SLC6A8,
MMP7, PPM1D, LTBR, IL13, ZNF488, UGT2B17, CIP2A, SCGB3A1, CCND1, PNPLA2, OVOL2, FOXO4, ATF2, PRSS55, RAD51B, RIPK4, CD58, MIIP, PBK, RASA1, TRAF1, IL27RA, CAD, SMIM10L2A, DKK3,
CPEB2, RASSF6, SST, RAF1, CLU, CD86, BPIFA1, PRR13, PLSCR1, CD68, CDKN1C, ANXA1, CD24, EDNRB, SDC1, F2, ARL2BP, AZIN2, DNMT1, ACVRL1, GPHA2, TBL1XR1, MIPOL1, KAT2A, TXN2,
INTS2, GNA12, F9, PIK3R2, RMDN1, TIPE3, GALC, HPSE, BCL2A1, DACH1, JAK2, MYO5B, BACH1, MYC, CTSD, CTLA4, AKR1B10, LRPPRC, RRM2B, RPS27A, ABCB1, TMED7-TICAM2, H2AX, AGK, CDK2AP1,
EIF4E, TSPAN1, MAP1LC3B2, FSD1L, DNM1L, ABCG2, SERPIND1, AKT2, AGR2, RAP1A, HAVCR2, NRIP1, SOD2, MTDH, MAD2L1, CALR, IGF1, STAR, OSGIN1, SPZ1, NOLC1, PIK3CB, ARHGAP42, LIFR, RPA1,
MDC1, SALL4, ITGB1, XPA, CXCL12, BMI1, CDH4, ART1, SLC12A9, SFRP2, CRISP2, FASN, FSD1, CDH2, MST1R, CEBPD, SMUG1, MAPK14, SOD1, USP7, HBP1, CLDN1, IL24, NRF1, CHRM3,
WDR5, RTN4RL1, ITGA3, LYPD5, UBE2E2, NBEAL2, MRC1, UBR5, ICMT, ZNF154, IKZF3, VHL, TICAM2, CR1, TNRC6B, EIF5A2, MDK, LOC102724197, CASP8, ABCA1, BRCA2, CLDN2, USE1, ZNF609, ILK,
SERPINC1, GPRC5A, CHFR, ITCH, WNT2B, NR5A2, FOXO1, CLDN7, HLA-B, TMBIM4, MAGT1, GADL1, RIPK1, CCL2, ATP6V1E1, TFAP2A, IRF4, CDKN1B, CXCL10, NIN, COMMD3-BMI1, HSPE1, BECN1, EGFR, LTBP3,
WIF1, EPHA2, NGFR, ING4, AKT1, PIGU, IRF2, LASP1, MET, LDLR, ZMYND8, CADM1, BAP1, NEK2, CD209, PRKD2, NOL3, RUMY1, SLITRK5, CCNL1, ADAMTS18, MMP3, CCL4L1, TLR10, CCL5,
GPT, INSM1, HSPA2, CSAD, RARS1, TGFB1, CDK10, SEMA6A, ATAD2, EHBP1, PIK3CD, SSRP1, SRC, MTOR, MAPK15, CD93, ECRG4, LIMK1, NLK, LEF1, NOX1, RSRC1, WWOX, RFC2, NIPAL1,
MACC1, MYOCD, BACE1, MFAP1, GSTP1, RASSF5, MDM2, CASP3, NR0B2, CALCR, FBLN2, CSE1L, GUSB, SLCO1B3, RBL2, IL6ST, MLYCD, MMUT, ITGA9, ESR1, KDM4A, CLEC4C, IL23R, PSCA, MAP3K8,
RERGL, HNRNPK, ALPI, CPE, CD274, IGF2BP1, ABCC2, HDAC6, EIF4EBP1, S100A9, PLAC8, PKM, PINX1, ERP29, RRAD, DLC1, KISS1, SLC22A2, HSPA1A, RBP1, PIK3R1, IL10, TNFAIP2, CACNA2D2, POLDIP2,
MTTP, FH, CCL4L2, UBE2L6, HOXC6, AGO2, BSG, RGS6, PIM3, RRAS, BUB1B, BARD1, PIK3CA, HGF, CACNA2D3, KIR3DL1, TNFRSF6B, MVD, XIAP, UBE4B, GGTLC1, MCAM, HOXC8, RARRES1, SERPINF1,
DNASE1, POU2F2, E2F2, ETS1, TMC1, DFFB, SOX5, NHS, RPAIN, RASSF1, PTK2B, HMGA2, BRMS1, KIF2A, KITLG, CBFA2T2, SRGN, HPGDS, PAWR, DAPK1, FMNL1, N4BP2, TNFRSF10B, MGMT, FOS,
PLK1, RAET1E, TNFAIP3, ATF3, MMP19, IL17A, CHL1, JAK1, ROBO3, IGF2, NR3C2, MAS1, PDLIM7, HSPA4, PRDM1, HYKK, LMTK2, MMP2, SAA1, PARP1, TGFBR2, CA9, HSPA4L, ABCC1, MORF4L1,
STC1, NOS3, LATS2, CCK, PTK2, SETD2, NFATC2, BCAT1, BEX3, ATN1, FOXC1, LAPTM4B, SOX10, DLEC1, NR1I2, EPCAM, INTS6, DST, FBLN5, FSTL1, LTA, DNMT3B, NUCLEOLIN, NETO2, TWSG1,
ICAM1, TM7SF2, ATG16L2, TUSC2, BCL2L11, PPP2R2C, UBE2N, EMP2, THRA, IRF7, CAPNS1, CYP2E1, BPIFB1, TLR4, TNFRSF19, SFRP1, POLD1, SCYL1, CD82, HOPX, CSF1R, AGTR1, EDNRA, ZBED6, SOAT1,
TIMELESS, PKP3, KLF6, TLR7, CPT1A, FOSL1, TACC3, IMPDH2, IL18, PTMA, ERCC1, UBE2T, NR4A2, MMP14, ZNF750, HLA-DOA, CSTA, SUN1, ZBTB7A, PLA2G1B, GPR151, BIRC5, GRHL1, SSX2IP, TYR,
FOXA1, COPS5, STC2, CRYAB, MRGPRF, RECK, CDKN3, TRIP6, CDC25C, LDHA, NOX4, NOTCH2, GRAMD1B, BMAL1, CFAP45, TSGA10, RACK1, XRCC2, IGF1R, FLOT2, SLC52A1, PFDN1, PPARD, CXCL8, PPP2R2B,
DHCR24, MAD2L2, FAS, LMNA, CD79A, DYNLL1, CLDN11, MYLK, SIRT2, PCDH10, FASLG, MIP, HAT1, MAP2K1, CCND2, TYMP, PAG1, TNFSF10, E2F3, ATOX1, ARID1A, COL11A2, ZMPSTE24, FBXO11, NOTCH3,
TIGAR, COL17A1, CKMT1B, CCL3, MAP2K4, ARHGAP24, MMRN1, PAK1, VTN, OVOL1, LARP4, UBE2B, HLA-F, TYMS, PROM1, SATB1, APC, KRT5, BRAF, CCNB1, NOS1, ASS1, HLA-A, SLC16A1, ARK2N,
SHROOM2, AQP3, STAT2, COL1A1, THBS1, WNT7A, YWHAZ, TP63, SMIM10L2B, DHFR, PTGS2, C5AR1, CDK1, CCL21, CPOX, PCDH17, FGF3, PLCD3, DICER1, CBLL2, SERPINB2, NUMB, CD207, OSCP1, CASP9,
ACTA2, DPP10, FN1, CTBP2, ATG5, EIF4G1, PLAT, HSP90AA1, TEX11, ZNF230, RHPN2, PTPRG, FOXO3, ATXN1, PRMT5, TNFRSF11A, CES3, RMDN3, EGR1, RAB27B, CIB2, NT5C2, IL27, IMMT, TMED7,
PECAM1, SKP2, DACT2, DAB2IP, PIGR, LPAR3, PLA2G6, PDLIM5, EFEMP1, KRT20, GSK3B, SOX4, ISG15, COX7B, DEK, EIF3D, ROCK1, CKAP4, SLC22A3, ARHGEF7, ZEB2, IRF6, LILRB1, ACOXL, STAT1,
EP300, IFNA2, ROS1, SPINK6, SIRT6, EGF, TBP, SP140, SRRM2, ADAMTS9, NR4A3, KRT1, APEX1, FLNA, STMN1, EDN1, NPC1, CDH13, OIP5, ZNF671, CCNG2, IGFBP1, ABCC3, ANXA2, RMDN2,
ANXA5, PDCD4, TAFAZZIN, CFLAR, MORC3, KAT5, PHB1, DHRS2, SLCO6A1, CYP2A6, MAP2K6, AFAP1, RAD51, CD38, URGCP, CXCR3, HNF1A, CAV1, MAP3K3, STARD13, COL18A1, UBE2C, CDK5, TLR5, MTFMT,
HLA-E, KRT19, NES, TIMP3, ANXA7, PRDM13, NRP1, NPAS2, EPHB2, CARD16, VIM, NOS2, APRT, SETDB1, S1PR3, POU5F1B, SMAD4, TRIAP1, SNAI1, HMGB1, PSMD9, ACTB, NEUROG2, RSF1, NICN1,
LTBP2, ANTKMT, CCL27, ZFAND5, TAP1, MT1A, APOM, TP73, KLHDC4, MTAP, VEGFC, VIP, PRKN, PDPN, GFAP, LRIG1, DAAM2, SERPINE1, TNF, PCDH8, MARCKSL1, PML, APOBEC3A, IL5, UVRAG,
ITGA5, AMACR, LMLN, GATA4, TGFBI, PHLDB1, TMBIM6, SQSTM1, ZIC2, ATG14, SPHK1, HLA-C, CCR7, ASNS, GALNT7, NFKBIB, YPEL3, FEZF2, CDKN2B, ZEB1, RAB11A, KIT, TRAF2, TLR2, NTRK2,
MOK, CKS1B, PFKFB3, OTUD4, NFKBIA, CSF2, CCDC170, CHEK1, CKMT1A, CXCL9, BDH2, RRM2, CXCR6, ZFX, NR1H2, BSND, XRCC3, TBC1D9, CD163, MMP9, TET1, TPD52, MMP12, TRIM26, HSF1,
HOXA10, IL23A, STAMBPL1, GSTK1, F11R, ETV7, MAPKAPK2, IRF8, ATF1, CDK3, XPC, CD5L, BST2, VDR, KLRC4-KLRK1, CD69, ALPP, NFKB1, MAPT, FOSB, ABCC5, MCM4, XBP1, S100A4, ACE,
TRPM7, LARS2, MLLT3, TSPO, SIRT1, DCTN6, JUNB, IFNA17, TAT, GDE1, PPARA, CTNNB1, HMOX1, PIK3CG, NDUFB8, YBX1, PRKAA1, STAT5A, DAB2, HSPB2, CYLD, COX7B2, APLNR, RBM24, YY1,
ROR1, RPN2, CA13, HDGF, XCL1, CD47, SPARC, CCNG1, AGT, RERG, NEDD8, REG1A, IL1A, USP22, FZD4, TRAF3, KDR, TLR9, ZNRF3, ELF3, TFPI2, CR2, IL16, MUL1, TMPRSS3,
CEL, HSPB3, PRRT2, NAA80, CFL2, CRP, ACKR4, SLPI, ADH1B, EZR, WNK1, ENO1, GEM, MAP1LC3B, KMT2C, TKTL1, FBXW7

Set: Nasopharyngeal Carcinoma
Link: https://www.disgenet.org/browser/0/1/0/C1709153
